ERBB2-ERBB3 signaling pathway
Danio rerio, Gene Ontology annotations

The series of molecular signals initiated by binding of a ligand to a ERBB3 receptor on the surface of a cell, followed by transmission of the signal by a heterodimeric complex of ERBB2 and ERBB3. ERBB2, which does not bind any known ligand, is activated through formation of a heterodimer with another ligand-activated ERBB family member such as ERBB3. ERBB3 also has impaired kinase activity and relies on ERBB2 for activation and signal transmission.

Identifier: GO:0038133
Synonyms: ERBB2-ERBB3 signalling pathway; HER2-HER3 signaling pathway
Parent terms: is a ERBB2 signaling pathway; is a ERBB3 signaling pathway
Aspect: biological process
Evidence codes: IBA biological aspect of ancestor

Genes annotated directly (1):
- nrg1 (neuregulin 1): involved in, IBA
